# PMC7183444 F3

Organism: Homo sapiens
Source: Enrichr library PFOCR Pathways 2023
Set type: genes read from a pathway figure of a published paper
Resource: https://pfocr.wikipathways.org/

Genes (28):
BAD C1QA C2 C3 C9 CCL3 CCL3L3 CCL4L2 CD9 CPB2 CR2 CS CXCR4 DAO DOCK2 F10 F12 F2 F3 F7 FH FLNB MAFK PC PCX
TFPI VWF WAS

Study: PMC7183444
